GO term: negative regulation of type 2 mitophagy
Species: Sus scrofa
Database: Gene Ontology annotations
Description: Any process that stops, prevents or reduces the frequency, rate or extent of type 2 mitophagy.
Identifier: GO:1905090
Synonyms: negative regulation of Park2-mediated stimulation of mitophagy in response to mitochondrial depolarization; negative regulation of parkin-mediated stimulation of mitophagy in response to mitochondrial depolarization; negative regulation of PRKN-mediated stimulation of mitophagy in response to mitochondrial depolarization
Parent terms: is a negative regulation of mitophagy; is a regulation of type 2 mitophagy
Regulates: negatively regulates type 2 mitophagy
Aspect: biological process
Evidence codes: IEA electronic annotation

Genes annotated directly (2):
- HTRA2 (HtrA serine peptidase 2): involved in, IEA
- VPS13C (vacuolar protein sorting 13 homolog C): involved in, IEA
